# PRKCA

Organism: Homo sapiens
Source: Harmonizome dataset MSigDB Cancer Gene Co-expression Modules
Set type: co-expressed gene
Association: gene-gene associations by co-expression of genes across collections of microarray samples
Measurement: gene expression by microarray or RNA-seq

protein kinase C, alpha. Protein kinase C (PKC) is a family of serine- and threonine-specific protein kinases that can be activated by calcium and the second messenger diacylglycerol. PKC family members phosphorylate a wide variety of protein targets and are known to be involved in diverse cellular signaling pathways. PKC family members also serve as major receptors for phorbol esters, a class of tumor promoters. Each member of the PKC family has a specific expression profile and is believed to play a distinct role in cells. The protein encoded by this gene is one of the PKC family members. This kinase has been reported to play roles in many different cellular processes, such as cell adhesion, cell transformation, cell cycle checkpoint, and cell volume control. Knockout studies in mice suggest that this kinase may be a fundamental regulator of cardiac contractility and Ca(2+) handling in myocytes. [provided by RefSeq, Jul 2008] (NCBI Entrez Gene Database, 5578)

Genes (183):
ABCB1, ABCB10, ABO, ADAM20, ADAMTSL3, ADGRL2, ADRA1A, AMMECR1, AOC4P, APOBEC1, AQP7, ATF2, ATP4B, ATXN3, B4GALT6, BMP10, BRINP3, CACNA2D1, CADM4, CAMK4, CAMTA1, CDC42BPA, CDC73, CDR1, CEP162,
CFH, CHRNB4, CLCN3, CMKLR2, CNTN6, COL14A1, COL19A1, COL8A1, COQ7, CPB2, CPEB3, CRHR1, CRIPTO, CTRL, CTSB, CXCL5, CYP2C19, CYP2E1, DBT, DDX52, DMD, DMPK, DNAJC22, DRD1, EDIL3,
EPHB2, ERCC4, EXOC4, EYA1, F2RL1, FAM110B, FAM13A, FAM153B, FBXL4, FLRT2, FOSL1, FSHR, FUT1, FZD5, GABRB2, GCM1, GHRHR, GJB5, GLRA3, GNG4, GPR171, GPR18, GPR19, GRIK1, GUCY2F,
HCRTR2, HEPH, HNF1A, HSD3B2, HTR1E, IFNA1, IFNA10, IFNA14, IFNA2, IFNW1, IGKV7-3, IL11RA, IL16, IL7, IPO9, ITGBL1, ITIH3, JADE3, JRKL, KLRC4, KRT2, KRT34, LDB3, LECT2, LGI1,
LILRA1, LORICRIN, LRP4, MAGEA8, MAGEA9, MAP2, MAP3K1, MC5R, MDM2, MINDY2, MLLT10, MYT1, NEB, NHEJ1, NPFF, NR1I2, NR3C2, NTNG2, OR10H3, OR2B6, P2RY10, PART1, PAX6, PCM1, PDE4D,
PDE6A, PGM3, PHF10, PHLDB1, PHOX2B, PIK3C2A, PLPPR4, POLR1HASP, POU6F1, POU6F2, PPM1E, PRKCA, PSG1, PTPN20, PTPRB, PVR, R3HCC1L, RAD51D, RB1CC1, RBMXL1, RNF24, RORB, RREB1, RXRG, RYR3,
SERPINA4, SGCD, SIX6, SLC15A1, SLC33A1, SLC46A3, SLC4A8, SLC6A2, SMYD3, SPA17, SPAG11B, SPRR2C, ST8SIA1, STAC, SULT4A1, SUPT3H, TANC2, TBX19, TBXT, TENM4, THPO, TLL1, TNIK, TSSK2, TTTY1,
UBE4B, ZBTB14, ZBTB40, ZNF132, ZNF141, ZNF157, ZNF202, ZSCAN26

Link: http://www.broadinstitute.org/gsea/msigdb/cards/MORF_PRKCA
